Disease: common variable immunodeficiency 7
Species: Homo sapiens
Database: Rat Genome Database disease ontology annotations
Description: A common variable immunodeficiency that has material basis in compound heterozygous mutation in the CD21 gene (CR2) on chromosome 1q32.
Identifier: DOID:0081150
Synonyms: CVID7
Parent terms: is a autosomal recessive disease; is a common variable immunodeficiency
Evidence codes: IAGP association of genotype and phenotype

Genes annotated directly (2):
- CR2 (complement C3d receptor 2): IAGP from ClinVar; IAGP from ClinVar PMID:16199547; IAGP from ClinVar PMID:17576681; 5 more | susceptibility, IAGP from OMIM
- CRB2 (crumbs cell polarity complex component 2): IAGP from ClinVar PMID:15851977
